# CTD-2651B20.6

Organism: Homo sapiens
Source: miEAA, NPInter mature

microRNAs (6):
hsa-miR-214-5p hsa-miR-1226-3p hsa-miR-3200-5p hsa-miR-106a-3p hsa-miR-375-3p hsa-miR-3664-3p
